Organism: Saccharomyces cerevisiae S288C
Source: Gene Ontology annotations
Aspect: biological process
Evidence codes: IDA direct assay; NAS non-traceable author statement

Genes annotated directly (3):
- PHO85 (cyclin-dependent serine/threonine-protein kinase PHO85): involved in, NAS PMID:14688790; IDA PMID:9725902
- PCL1 (Pcl1p): involved in, IDA PMID:9725902
- PCL2 (cyclin PCL2): involved in, NAS PMID:14688790

Complexes and other annotated entities (2):
- PCL1-PHO85 kinase complex: involved in, IDA PMID:9725902
- PCL2-PHO85 kinase complex: involved in, NAS PMID:14688790

Further genes annotated to more specific terms (29):
- TOS2 (Tos2p)
- ROM2 (Rho family guanine nucleotide exchange factor ROM2)
- BUD14 (protein phosphatase regulator BUD14)
- IQG1 (Iqg1p)
- KEL2 (Kel2p)
- CDC28 (cyclin-dependent serine/threonine-protein kinase CDC28)
- NUD1 (Nud1p)
- SLI15 (Sli15p)
- DBF2 (serine/threonine-protein kinase DBF2)
- TEM1 (Ras family GTPase TEM1)
- SKG6 (Skg6p)
- AIM44 (Aim44p)
- AIP1 (Aip1p)
- BFA1 (Bfa1p)
- KEL1 (Kel1p)
- GLC7 (type 1 serine/threonine-protein phosphatase catalytic subunit GLC7)
- APC2 (anaphase promoting complex subunit 2)
- IPL1 (aurora kinase)
- REF2 (RNA-processing protein REF2)
- EDE1 (Ede1p)
- MOB1 (Mob1p)
- FIR1 (Fir1p)
- CDH1 (Cdh1p)
- TUS1 (Rho family guanine nucleotide exchange factor TUS1)
- MLC1 (Mlc1p)
- VRP1 (Vrp1p)
- HOF1 (formin-binding protein HOF1)
- CDC14 (phosphoprotein phosphatase CDC14)
- RHO1 (Rho family GTPase RHO1)

GO term: regulation of cell division
Any process that modulates the frequency, rate or extent of the physical partitioning and separation of a cell into daughter cells.
Identifier: GO:0051302
Parent terms: is a regulation of cellular process
Regulates: regulates cell division
Child terms with annotated genes: regulation of cell budding (1); regulation of cytokinesis (29); positive regulation of cell division (11); negative regulation of cell division (5)
